Organism: Homo sapiens
Source: miEAA, miRWalk GO mature

microRNAs (31):
hsa-miR-1-3p, hsa-miR-10a-5p, hsa-miR-10b-5p, hsa-miR-125b-5p, hsa-miR-142-3p, hsa-miR-15b-5p, hsa-miR-16-5p, hsa-miR-186-5p, hsa-miR-192-5p, hsa-miR-199a-3p, hsa-miR-19b-1-5p, hsa-miR-215-5p, hsa-miR-216a-5p, hsa-miR-222-3p, hsa-miR-30a-5p, hsa-miR-30b-5p, hsa-miR-30c-5p, hsa-miR-30d-5p, hsa-miR-320a-3p, hsa-mir-328, hsa-miR-328-3p, hsa-miR-330-3p, hsa-miR-34a-5p, hsa-miR-373-3p, hsa-mir-520c,
hsa-miR-520c-3p, hsa-miR-608, hsa-miR-708-5p, hsa-miR-744-5p, hsa-miR-760, hsa-miR-92a-3p

microRNA set: GO0060442 branching involved in prostate gland morphogenesis
